Organism: Rattus norvegicus
Source: NCI-Nature Pathway Interaction Database, Enrichment Map gene sets
Note: members projected from human orthologs

Genes (30):
- Acap1 (ArfGAP with coiled-coil, ankyrin repeat and PH domains 1)
- Acap2 (ArfGAP with coiled-coil, ankyrin repeat and PH domains 2)
- Adap1 (ArfGAP with dual PH domains 1)
- Adrb2 (adrenoceptor beta 2)
- Agtr1a (angiotensin II receptor, type 1a)
- Arap2 (ArfGAP with RhoGAP domain, ankyrin repeat and PH domain 2)
- Arf6 (ARF GTPase 6)
- Arrb1 (arrestin, beta 1)
- Arrb2 (arrestin, beta 2)
- Cyth2 (cytohesin 2)
- Cyth3 (cytohesin 3)
- Efna1 (ephrin A1)
- Egf (epidermal growth factor)
- Egfr (epidermal growth factor receptor)
- Epha2 (Eph receptor A2)
- Fbxo8 (F-box protein 8)
- Git1 (GIT ArfGAP 1)
- Gna11 (G protein subunit alpha 11)
- Gna14 (G protein subunit alpha 14)
- Gna15 (G protein subunit alpha 15)
- Gnaq (G protein subunit alpha q)
- Gulp1 (GULP PTB domain containing engulfment adaptor 1)
- Hgf (hepatocyte growth factor)
- Itga2b (integrin subunit alpha 2b)
- Lhcgr (luteinizing hormone/choriogonadotropin receptor)
- Met (MET proto-oncogene, receptor tyrosine kinase)
- Nck1 (NCK adaptor protein 1)
- Pxn (paxillin)
- Src (SRC proto-oncogene, non-receptor tyrosine kinase)
- Tshr (thyroid stimulating hormone receptor)

Pathway: Arf6 signaling events
